NCI-H2087
Homo sapiens, Harmonizome dataset COSMIC Cell Line Gene CNV Profiles

Set type: cell line
Association: gene-cell line associations by copy number variation of gene across cell lines
Measurement: copy number variation by microarray

High copy number (199):
NAF1, IGFBP6, ZNF740, ITGB7, SOAT2, LOC283335, RARG, TNS2, CSAD, KRT8, KRT18, SPRYD3, KRT72, KRT78, KRT2, KRT5, CELA1, KRT71, KRT73, DAZAP2, KRT74, KRT75, TFCP2, SMAGP, GALNT6,
KRT84, BIN2, POU6F1, EIF4B, SLC4A8, KRT81, KRT82, KRT6B, KRT6C, KRT6A, KRT83, KRT85, KRT86, KRT3, KRT1, KRT4, GAD2, KRT77, KRT76, KRT79, MYO3A, FAM238C, FAM238B, PRPF39, DORIP1,
ABI1, APBB1IP, FKBP3, PDSS1, CREM, KLHL28, ANKRD26, SNORD127, CUL2, FANCM, MIS18BP1, FAM238A, RPL10L, TAFA4, EOGT, TMF1, CCNY, ARL6IP5, MIR3136, MIR4307, FSCB, LMOD3, UBA3, LINC00871, LINC00838,
FRMD4B, MIR548Y, LRFN5, G2E3, ATP23, LOC100506071, LOC100506844, COCH, SCFD1, SEC23A, PRKD1, MIA2, CFL2, LINC01551, AP4S1, FOXG1, GEMIN2, PNN, EGLN3, TRAPPC6B, MIR624, HECTD1, MIR548AI, SRP54, BAZ1A,
STRN3, LINC00639, FAM177A1, SPTSSA, EAPP, IGBP1P1, EEF1AKMT3, MIR26A2, CTDSP2, SNX6, PPP2R3C, PRORP, MARCHF9, METTL1, AVIL, PSMA6, DTX3, SSTR1, PIP4K2C, CYP27B1, CLEC14A, TSFM, B4GALNT1, AGAP2, NFKBIA,
HEATR5A, ARHGEF25, FOXA1, CDK4, AKAP6, AGAP2-AS1, DTD2, GPR33, MIR4503, SLC26A10P, TSPAN31, RALGAPA1, TTC6, ARHGAP5, LINC00609, INSM2, BRMS1L, NUBPL, ARHGAP5-AS1, PTCSC3, PAX9, NKX2-8, SLC25A21-AS1, NKX2-1, MIPOL1,
SFTA3, MBIP, SLC25A21, DPPA3, KLHL38, NTAQ1, ATAD2, ZHX1, FBXO32, ANXA13, FAM91A1, ZNF572, SNORA31, FER1L6, SQLE, WASHC5, NSMCE2, TRIB1, LINC00861, SNORA25, LRATD2, TOGARAM1, NOVA1, MITF, LINC00645,
PARD3, LINC00648, MDGA2, PCAT1, FBXO33, LOC100288846, ALG10, MIR1206, OS9, NPAS3, MIR1207, MIR1205, MIR1208, DNM1L, PKP2, SYT10, YARS2, LINC02912, CCAT1, POU5F1B, ADAM6, FAM30A, MIR1204, PVT1

Low copy number (3):
LOC728323 RHD CES1P1
